# SALL2 (spalt like transcription factor 2)

Organism: Homo sapiens
Source: ChEA3 tissue library, lymphatic
Content: genes co-expressed with the factor in samples of this tissue

Co-expressed genes (300):
ANKRD18A, IQCH, RP11-467J12.4, EYA4, MBLAC1, RPSAP41, SSPOP, GREP1, ARHGEF38, TPTEP1, NOS2P3, KCNJ4, AC018804.6, AC092835.2, AC213203.1, NREP, CERS6, RP4-614O4.11, ZNF596, NFATC3, AC008132.13, KIF27, ZFTA, AC243587.1, HMGN2P5,
BDNF, PGAM2, FAM238B, USP49, MAZ, ZNF512, ANTXRL, RP11-346J10.2, PRIM2, RP11-141C7.5, RP11-508N22.9, TBC1D26, ZNF629, RP4-533D7.3, LIAT1, LMO7, BCORP1, AC131097.4, AC007228.8, RP11-248C1.3, RP11-204M4.2, ODF2, RP3-370M22.8, LRRC77P, TRDJ2,
KIZ, TDH, SLC71A3P, RP11-643G16.4, TUBA1B, RP11-192I24.1, RP11-206L10.8, CASP8AP2, FAM238A, RPL7P42, WEE2, MS4A15, RP11-69A21.2, CDIPTOSP, RP11-252A24.2, RP11-551L14.8, OFD1P6Y, CCDC179, AC090958.5, FUT4, ANKRD62P1, ANOS2P, TTC36, ZKSCAN2, RP11-645C24.4,
IDSP1, RP5-1065J22.4, RP11-885B4.2, RP11-303G3.6, NEURL4, CCDC183, ASXL3, BRD3OS, STX6, ZNF839, TRIM26BP, CTNNBIP1, ENPP7P14, MIPEPP3, SSUH2, PGBD4P3, THTPA, RIOX1, RP1-172N19.1, PCBP3, ENPP7P1, RP11-986G18.3, ZNF337, SCN3A, WASHC2FP,
CFAP70, PPP2R2D, BBOF1, ENPP7P2, RP1-302G2.5, ZNF518A, ANTXRLP1, SFTA3, CTD-2313N18.7, RNASE11, CTD-2547E10.6, VIPR2, GALNT7, HMGB3P20, FGF11, FIGNL2, RP11-73B2.6, RP11-15B24.3, TRAV8-3, NEFL, PAGE2B, UBE2Q2P11, DEFB109B, RP11-1023L17.1, ADAM6,
CCL27, ACSM5P1, RP11-123K3.4, AL450992.6, SVIL2P, RP11-475I24.9, UBE2Q2P1, NBPF1, KDM4A, CCDC144NL, DUSP19, NUMA1, SPDYE18, CEP164P1, AC068279.3, PAX9, TRBV27, CFAP99, C1QTNF3-AMACR, CTD-2116N17.1, TEX21P, RP3-465N24.5, AC093642.5, NBPF5P, ZNF154,
RP11-128B16.5, CTB-161M19.2, RP1-37E16.12, GTF2I, NKAPP1, RP11-15H20.8, RP11-301M17.1, MED28P7, TMEM265, RP11-392E22.5, HCG22, SUZ12P1, OR7E126P, MYH7, RP11-106M3.2, BMS1P3, GLUD1P6, RP6-24A23.6, RP13-726E6.2, CCDC33, OR7E47P, NCOR1P1, TG, AC005779.2, AGAP13P,
RP11-404O13.4, AC130709.1, TSSK1B, ZNF22, FAM236A, CHFR, XKR7, HLA-J, SPINK7, JRK, RP11-402G3.5, MRPS31P4, C20orf204, LAT, HCG9P5, PFN1P4, VPS11, NKX2-1, GS1-259H13.13, TSGA10IP, PARGP1, R3HDM2, CHRNB2, IQSEC3, RP11-451G4.2,
RP11-403F21.4, ZNF550, LCT, NOP14, IFT70A, RP11-6B6.3, RFX4, BMP8A, HSFY2, CICP16, RP1-283E3.4, HMGN2P28, IFT70B, STARD5, FAM90A2P, THAP9, RPL29P23, ARMH4, ALG1L2, TRPC5OS, SMIM2, RP11-111F5.5, OVOL1, LGALS17A, OR10R2,
SPNS1, BMS1P2, H2BC1, SUGT1P1, CSNK1G1, RASA4DP, ZNRF1, ZBTB45P1, FAM182B, CSPG4P10, KCNE5, CTD-2104P17.1, LY6L, ODAD1, OR10R3P, ERICH6, TRGV1, ABHD11, FKBP4, RP11-815J4.6, AP000304.12, AC009120.3, TRGV2, RP11-795F19.5, BAHD1,
RP11-343C2.9, ANXA8L1, RP11-141C7.2, TRMT44, RP5-937E21.8, CCNF, ATE1OSP, GS1-124K5.8, MRPS31P5, AC007875.2, ERLEC1P1, BMS1P7, PARP4P3, CT62, TRBV11-3, ADPRHL1, RP11-613H2.1, AP002884.2, NCBP2L, OR52V1P, RP11-145E5.5, ZNF718, AC006116.20, DEFB109D, FAM86FP,
CTC-281F24.5, WASHC2EP, PARG, CYP4F35P, PCBP2, RP11-100G15.10, MKRN3, LA16C-306E5.2, UBE2Q2P2, KRTAP5-11, DCP1A, IRX1, POM121L9P, FADD, CXorf49, CXorf49B, RP11-1396O13.1, TUBA3E, CDK2, RP11-402P6.9, CD99P1, AC002519.6, GFOD3P, TPTE, DONSON
